Organism: Mus musculus
Source: Gene Ontology annotations
Aspect: molecular function
Evidence codes: IBA biological aspect of ancestor; IEA electronic annotation; ISO sequence orthology; ISS sequence or structural similarity

Genes annotated directly (1):
- Aldh18a1 (aldehyde dehydrogenase 18 family, member A1): enables, IEA; ISS; IBA; ISO

GO term: glutamate-5-semialdehyde dehydrogenase (NADP+) activity
Catalysis of the reaction: L-glutamate 5-semialdehyde + NADP+ + phosphate = L-glutamyl 5-phosphate + H+ + NADPH.
Identifier: GO:0004350
Synonyms: glutamate-phosphate reductase activity; glutamylphosphate reductase activity
Parent terms: is a oxidoreductase activity, acting on the aldehyde or oxo group of donors, NAD or NADP as acceptor
